AU-rich element binding (GO:0017091)
Danio rerio, FishEnrichr library GO Molecular Function 2018

Set type: genes annotated to a Gene Ontology molecular function

Genes (10):
exosc8, exosc9, nudt21, rbm24a, hnrnpd, hnrnpa0b, hnrnpa0a, dnd1, cpeb1b, exosc7
